Organism: Homo sapiens
Source: BloodGen3 blood transcription modules
Method: co-expression across 16 blood transcriptome conditions

Genes (26):
CST3 CDC50A COL8A2 DYNLRB1 DIAPH1 CATSPER1 ITGAL CYRIB HECA EXOC7 ACTR3 LOC646786 TBC1D23 ZNF341 TMEM248 KXD1 PNKD ACAP1 FBRS SRRM2 DLGAP4 OAT EXOC3 PTOV1 MAP2K1
DHTKD1

Module: M16.83 Cell adhesion
Module aggregate: A7
